# Hematopoietic cell lineage

Organism: Rattus norvegicus
Source: miEAA, KEGG mature

microRNAs (3):
rno-miR-203a-3p, rno-miR-34a-3p, rno-miR-193b-3p
